adult midline of central nervous system
Drosophila melanogaster, Alliance of Genome Resources curated wild-type expression

Region that runs along the medial anterior-posterior axis (midline) of the adult central nervous system. It contains the cell bodies of unpaired neurons.

Identifier: FBbt:00111742
Parent terms: is a multi-cell-component structure; part of adult central nervous system

Genes expressed here (1):
- Tdc2 (Tyrosine decarboxylase 2): (adult stage, in situ reporter) PMID:18799671
